PMC8047116-Table 6.XLSX-ROR2 LOW-Correlated Protein ROR2
Homo sapiens, Enrichr library Rummagene kinases

Study: PMC8047116
Set type: gene sets mined from supplementary tables of open-access papers
Resource: https://rummagene.com/

Genes (15):
ADAR, EIF4E, SRC, FOXM1, CASP3, EIF4EBP1, PCNA, CLDN7, CCNB1, ACACA, MSH2, FASN, CTNNA1, SMAD1, BIRC2
